Organism: Homo sapiens
Source: miEAA, miRTarBase mature

microRNAs (34):
hsa-miR-1249-5p, hsa-miR-1268a, hsa-miR-1268b, hsa-miR-1321, hsa-miR-149-3p, hsa-miR-3195, hsa-miR-34a-5p, hsa-miR-3945, hsa-miR-4253, hsa-miR-4510, hsa-miR-4723-5p, hsa-miR-4728-5p, hsa-miR-4738-5p, hsa-miR-4739, hsa-miR-4756-5p, hsa-miR-4779, hsa-miR-5698, hsa-miR-6127, hsa-miR-6129, hsa-miR-6130, hsa-miR-6133, hsa-miR-6785-5p, hsa-miR-6795-5p, hsa-miR-6797-5p, hsa-miR-6825-5p,
hsa-miR-6853-5p, hsa-miR-6862-5p, hsa-miR-6870-5p, hsa-miR-6883-5p, hsa-miR-6887-5p, hsa-miR-7106-5p, hsa-miR-711, hsa-miR-7111-5p, hsa-miR-765

microRNA set: AIP
